Organism: Mus musculus
Source: miEAA, miRTarBase mature

microRNAs (13):
mmu-miR-297b-3p mmu-miR-329-3p mmu-miR-362-3p mmu-miR-466a-3p mmu-miR-466d-3p mmu-miR-466e-3p mmu-miR-466f-3p mmu-miR-466i-3p mmu-miR-466m-3p mmu-miR-466o-3p mmu-miR-467f mmu-miR-467g mmu-miR-669f-3p

microRNA set: Mtfr2
